C-X3-C chemokine binding (GO:0019960)
Gallus gallus, miEAA, GO Annotations indirect mature

microRNAs (1):
gga-miR-124a-3p
